Organism: Rattus norvegicus
Source: DrugCentral

Targets (15):
- Adcy1 (adenylate cyclase 1): pIC50 7.1; enzyme
- Adcy2 (adenylate cyclase 2): pIC50 7.1; enzyme
- Adcy3 (adenylate cyclase 3): pIC50 7.1; enzyme
- Adcy4 (adenylate cyclase 4): pIC50 7.1; enzyme
- Adcy5 (adenylate cyclase 5): pIC50 7.1; enzyme
- Adcy6 (adenylate cyclase 6): pIC50 7.1; enzyme
- Adcy8 (adenylate cyclase 8): pIC50 7.1; enzyme
- Adra1a (adrenoceptor alpha 1A): pIC50 7.62; gpcr
- Adra1b (adrenoceptor alpha 1B): pKi 7.721; gpcr
- Ar (androgen receptor): pKi 6.1; transcription factor
- Htr1a (5-hydroxytryptamine receptor 1A): pIC50 5.78; gpcr
- Htr1b (5-hydroxytryptamine receptor 1B): pKi 6.061; gpcr
- Htr6 (5-hydroxytryptamine receptor 6): antagonist; pKi 7.8; gpcr
- Htr7 (5-hydroxytryptamine receptor 7): antagonist; pKi 8.1; gpcr
- Pgrmc1 (progesterone receptor membrane component 1): pKi 7.013; membrane receptor

Compound: fluphenazine
